# histone lactyltransferase (CoA-dependent) activity

Organism: Canis lupus familiaris
Source: Gene Ontology annotations
Aspect: molecular function
Evidence codes: IEA electronic annotation

Catalysis of the reaction: (L-lysyl-[histone] + lactoyl-CoA = CoA + H+ + N(6)-lactoyl-L-lysyl-[histone].

Genes annotated directly (1):
- EP300 (E1A binding protein p300): enables, IEA

Identifier: GO:0120301
Synonyms: histone lactyltransferase (CoA dependent) activity; histone lactyltransferase activity (CoA dependent)
Parent terms: is a peptide lactyltransferase (CoA-dependent) activity; is a histone modifying activity
